Organism: Homo sapiens
Source: ChEA3 tissue library, cervix
Content: genes co-expressed with the factor in samples of this tissue

Co-expressed genes (300):
AL354828.1, SLC23A3, RNASEH2B, ZNF610, RP11-628J14.1, SLITRK1, LMO3, FAM178B, FCGR2A, EMX2, PPM1N, EFR3B, GBP1P1, TTC39C, MON1B, CNR2, SCUBE1, SLC4A1, HES7, PCNX2, HINT3, PRCP, ZNF75A, ZNF320, RP11-93O17.2,
FAM110D, RP11-345J4.3, LRRC2, TRIM72, PCDHGB6, ZNF578, PHYHD1, GNPTAB, SYCP3, CCNDBP1, HMGN1P14, ADCY9, FAM76A, FGF8, PCSK2, TMC5, PCDHB1, RP1-34L19.1, GDPGP1, ALG14, LGI1, AC006509.7, MTHFD2P1, CNDP1, SULT1A1,
SFTPB, FGF18, ZNF492, SIAE, PAFAH2, RP5-994D16.11, CACNA1A, KXD1, MIXL1, AMER3, BROX, CDKL1, C9orf78, SLC60A2P1, GPATCH2, MIR1915HG, RP11-473P24.2, ROR1, ZNF652, HNRNPA1P40, SYT14, CNKSR2, RPSAP46, ZDHHC15, LRRC37A,
MDGA2, RPL21P122, PCYT1B, FOXB1, AC074141.3, LRRC19, PPARA, CD180, UBTFL11, CACNA1E, FMR1, KCNH6, DPP6, KLHL33, ELAVL3, ADD2, SLC25A48, U2AF1L4, CTC1, KLLN, PPIAL4G, RP11-503N18.5, LMOD3, BAG4, IL1RAPL1,
ZNF66, FAM161A, RAB12, HOOK2, SLC41A2, KCNMB4, FTH1P2, USF1, HMGB1P39, KIAA1210, RND2, FAM110B, GPR35, SRGAP2B, OPRK1, MPP4, FBXL17, CCDC170, NOVA1, MYOG, PARD6B, RP11-325O24.5, RIPPLY3, LINC03042, ATP8A2,
SERAC1, PPIL6, GPLD1, ZNF285, ADH6, C19orf48P, MIR9-1HG, PGBD4, CCDC27, LYPD4, C10orf67, AGBL2, CPEB1, TPSB2, ZSWIM1, CELF5, NOX4, RAB2B, AC083899.1, LRRC4C, ZNF397, SLC15A1, MIA2, SLC25A42, AFMID,
PDE11A, DCLRE1C, PSG2, CRX, DPPA4, C17orf67, HNRNPA1L3, EIF1AY, KCTD18, EMCN, FUT2, SPATA4, RPS3AP46, FAM234B, BTN3A2, CELF4, ADAMTS18, ZNF333, STAG2, MS4A10, RPS2P45, NIFKP4, RP11-451G4.2, GRIA4, PIGX,
HNF1B, ENPP1, ZNF284, PCDHB16, RP11-490D19.11, RPL21P38, RP11-154D6.2, MTND2P18, OR5J1P, RNASE12, RP11-505K1.1, AC079907.1, OR7E5P, OR8X1P, PPBPP1, RP1-276J11.3, RP11-453N3.7, RP11-757O6.7, RP11-962G15.2, RP11-98H4.1, RP4-562D20.2, SNX3P1Y, YPEL5P3, ZNF114P1, AC004062.2,
AC005255.6, BMP15, KRTAP9-9, OR2AJ1, OR2M1P, OR4D10, OR52S1P, OR52Z1, OR5AS1, OR6Y1, REG1CP, RP11-1081L13.5, RP11-432M8.20, RP11-736K12.1, RP11-74D3.2, RPL7AP72, EIF4BP7, COX6B1P7, ABHD17AP9, AGGF1P4, AL050303.12, AP006288.1, BNIP3P6, CH17-184J24.5, CH17-60O17.4,
EI24P1, ELL2P4, FAM218BP, FTLP16, GSTA12P, GZMOP, HNRNPDP2, JCHAINP1, IGLVIV-53, IL25, KIR3DL1, KRTAP10-11, KRTAP8-1, MARK2P10, MRPL57P6, MS4A13, MTCO3P41, MTND4LP31, MTND4P18, NANOGP3, OR4A5, OR4A50P, OR4C13, OR4K5, OR4R2P,
OR51N1P, OR52E1, OR5AK3P, OR5D17P, OR5I1, OR5M13P, OR9K2, RARRES2P3, RARRES2P7, RP1-21P18.1, RP1-57E3.1, RP11-104C4.2, RP11-167P23.2, RP11-179G8.1, RP11-192B18.1, RP11-21C4.5, RP11-272M24.2, RP11-313I2.6, RP11-321E2.11, RP11-323K10.1, RP11-368M16.8, RP11-390F10.3, RP11-408E1.1, RP11-40H19.1, RP11-497J7.1,
RP11-541H12.1, RP11-560L11.1, RP11-569H17.1, RP11-56P9.6, RP11-56P9.8, RP11-707M1.9, RP11-93B21.1, RP11-97F8.1, RP13-147D17.1, RP3-437C15.2, RP4-801G22.2, RP5-926E3.1, RP6-60B16.1, RPEP5, RPS14P7, TRAV8-7, TRIM51CP, UBA52P9, UBE2V1P11, VN1R33P, VN1R68P, H2AC2P, RP11-43P5.1, BOD1P2, BSPH1

Transcription factor: ZSCAN2 (zinc finger and SCAN domain containing 2)
